Organism: Homo sapiens
Source: MSigDB 2026.2.Hs, GO biological process

Members (301):
FADS2, SLC8A1, CAV1, PPIF, ATOX1, STAU2, PPEF2, ZNF580, TBC1D24, PRDX3, SIN3A, NFE2L2, MAPK9, ARNT, FAS, MIR103A1, MAPK7, LETM1, RELA, CCS, PYCR2, SIRT1, AGAP3, CYP1B1, PYCARD,
MB, OXSR1, PLEC, GPX4, GPX1, SERPINB6, SUMO4, KLF2, NLK, LONP1, AIFM2, ATP13A2, MIR21, ETV5, ATF4, RPTOR, PDCD10, SOD1, FOXO1, LCN2, HSPA1B, PAWR, TRPA1, SLC11A2, NET1,
MDM2, PDK2, DDIT3, NPPA, SETX, MIR135A1, MAPKAP1, MAPK8, CAPN3, MIR92A1, MMP3, STX2, ERN1, ATG7, CLCN2, FBXO31, ERMP1, PCNA, RELB, CAT, STAU1, EIF2S1, SOD2, DDX3X, ALOX5,
SLC4A11, FABP1, RACK1, GPR37L1, ATG5, TXN, BMAL1, CHCHD2, KEAP1, MLST8, SIRPA, ZC3H12A, NFAT5, ABCD1, TRPV4, PRKD1, FBP1, PPARGC1A, MSRA, NFE2L1, MAPT, IL6, G6PD, PXN, ABCC1,
OGG1, GPX8, SLC25A23, GPX2, BRF2, KAT2B, AKR1B1, NOS3, GPR37, MGAT3, PRDX5, PTPRK, GDF15, EDN1, FOS, PRR5L, ATP7A, HSP90AA1, STX4, PEX10, SELENOS, RPS3, AQP5, ALDH3B1, PEX5,
ZFP36L1, MIRLET7B, PRDX1, DHFRP1, CD36, NQO1, ANKZF1, PENK, PIK3CA, PEX13, CAMKK2, AIF1, SIRT2, BMP7, CFL1, ARHGEF2, DNAJA1, PRKN, MGST1, PEX14, PLA2R1, KLF4, PJVK, FOXP1, HSPA1A,
TRAP1, CDK1, MIR133A1, NUDT2, RIPK1, HGF, FER, PRKAA2, HIF1A, SCN2A, SESN2, STK26, FYN, RCSD1, CASP1, UCP1, CIAPIN1, MAPK13, DAPK1, CBX8, MAP3K5, PINK1, HDAC6, DDR2, TOP2B,
CLN3, MIR107, SLC25A14, MYB, MT3, ALB, AQP1, ADCYAP1R1, WNK1, CUL3, NDOR1, SNCA, PEX2, TSPO, SLC2A1, FXN, MTOR, GPX6, ERRFI1, XRCC6, VKORC1L1, PYCR1, TNFAIP3, OSER1, STK24,
PRKCD, PPIA, PRDX2, AIFM1, IL18RAP, PKD2, TP53, ABL1, TRPV3, PTGS2, PAM, CASP3, TET1, MIR17, FXYD2, GPX5, PRKAA1, STOX1, LRRC8C, LRRC8D, FBLN5, CRYGD, RBM11, MIR34A, ENDOG,
BNIP3, GSR, WNT16, XBP1, SCN7A, PPP5C, PDGFD, WNK3, GCH1, NLRP3, EIF2AK3, CA3, SOD3, PEX12, MYLK, EFHD1, GPX7, LRRC8E, ATP1A1, MAP1LC3A, STK39, PNPT1, SLC12A6, DHRS2, VRK2,
ATF2, ABL2, NINJ1, TPM1, RAD52, BECN1, IL18BP, PLEKHA1, PML, FOXO3, TRIM21, LRRK2, RBX1, GPX3, TRPM2, EPO, SRC, MET, AMBP, ECT2, MAP2K4, PYROXD1, CAB39, SRXN1, MICU1,
HM13, ERCC6L2, PRKCI, TMEM161A, APOA4, PNPLA8, EDNRA, PARP1, YBX3, CUL1, PARK7, ROMO1, SLC25A24, ADPRS, ATM, HTRA2, FANCC, PDGFRA, AKT1, CYGB, RIPK3, BTK, DHFR, MIR132, RHOB,
STK25

Set: GOBP_CELLULAR_RESPONSE_TO_CHEMICAL_STRESS
cellular response to chemical stress
Exact source: GO:0062197
